developmental and epileptic encephalopathy 103
Rattus norvegicus, Alliance of Genome Resources disease annotations

A developmental and epileptic encephalopathy characterized by onset of various types of seizures in the first year of life that has material basis in heterozygous mutation in the KCNC2 gene on chromosome 12q21.

Identifier: DOID:0070389
Synonyms: DEE103; early infantile epileptic encephalopathy 103; KCNC2-RELATED DISORDER
Parent terms: is a autosomal dominant disease; is a developmental and epileptic encephalopathy
Evidence codes: IEA electronic annotation

Associated genes (1):
- Kcnc2 (potassium voltage-gated channel subfamily C member 2): implicated via orthology, IEA based on KCNC2 (Hsa)
